Compound: 1200-22-2
Species: Homo sapiens
Database: DSigDB
Evidence: ChEMBL activity

Targets (1):
- SLC2A1 (solute carrier family 2 member 1)
